Ateles belzebuth: curated Gene Ontology annotations
Source: UniProt-GOA
Evidence codes: ISS sequence or structural similarity

mitochondrial inner membrane (cellular component, GO:0005743)
- COX8B (Cytochrome c oxidase subunit 8B, mitochondrial): located in, ISS
- COX8A (Cytochrome c oxidase subunit 8A, mitochondrial): located in, ISS

glycoprotein biosynthetic process (biological process, GO:0009101)
- FUT1 (Galactoside alpha-(1,2)-fucosyltransferase 1): involved in, ISS

olfactory bulb development (biological process, GO:0021772)
- FUT1: involved in, ISS

positive regulation of cell-matrix adhesion (biological process, GO:0001954)
- FUT1: involved in, ISS

positive regulation of endothelial cell migration (biological process, GO:0010595)
- FUT1: involved in, ISS

positive regulation of endothelial cell-matrix adhesion (biological process, GO:1904906)
- FUT1: involved in, ISS

positive regulation of sprouting angiogenesis (biological process, GO:1903672)
- FUT1: involved in, ISS

alpha-(1,2)-fucosyltransferase activity (molecular function, GO:0031127)
- FUT1: enables, ISS
